ameboidal-type cell migration (GO:0001667)
Caenorhabditis elegans, WormEnrichr library GO Biological Process 2018

Set type: genes annotated to a Gene Ontology biological process

Genes (30):
- arx-1 (Actin-related protein 3)
- arx-2 (Actin-related protein 2)
- arx-4 (putative actin-related protein 2/3 complex subunit 2)
- arx-5 (putative actin-related protein 2/3 complex subunit 3)
- arx-6 (putative actin-related protein 2/3 complex subunit 4)
- arx-7 (Actin-related protein 2/3 complex subunit 5)
- C14H10.3 (Pyridoxal-dependent decarboxylase domain-containing protein 1)
- dre-1 (F-box domain-containing protein;F-box protein dre-1)
- efn-4 (Ephrin-4)
- gad-1 (Gastrulation defective protein 1)
- hmp-1 (Alpha-catenin-like protein hmp-1;Vinculin)
- hmp-2 (Armadillo/beta-catenin-like repeat protein;Beta-catenin-like protein hmp-2)
- hmr-1 (Cadherin-related hmr-1)
- ina-1 (Integrin alpha ina-1)
- mab-20 (Semaphorin-2A)
- mig-10 (Abnormal cell migration protein 10)
- mig-2 (Ras-related C3 botulinum toxin substrate 1;Signal recognition particle protein)
- sax-7 (Fibronectin type-III domain-containing protein;Neuroglian)
- smp-1 (Sema domain-containing protein;Semaphorin-1A)
- smp-2 (Sema domain-containing protein)
- spl-1 (Sphingosine-1-phosphate lyase)
- spl-2 (sphinganine-1-phosphate aldolase)
- spl-3 (sphinganine-1-phosphate aldolase)
- unc-39 (Homeobox protein unc-39)
- unc-5 (Netrin receptor unc-5)
- unc-53 (Adapter protein unc-53;Calponin-homology (CH) domain-containing protein)
- unc-6 (Netrin unc-6)
- unc-73 (CRAL-TRIO domain-containing protein;DH domain-containing protein;Rho guanine nucleotide exchange factor 26;Triple functional domain protein)
- vab-8 (Kinesin-like protein vab-8)
- wsp-1 (CRIB domain-containing protein)
